Organism: Homo sapiens
Source: GTRD 20.06 (part 7 of 9)
Method: at least one ChIP-seq meta-cluster of the factor in the promoter, -1000 to +100 bp from the transcription start site

Bound genes, continued:
MIR5581, MIR5587, MIR5588, MIR567, MIR5684, MIR5689, MIR5689HG, MIR5691, MIR5695, MIR5696, MIR5698, MIR5700, MIR5708, MIR5739, MIR574, MIR5787, MIR583, MIR584, MIR587, MIR589, MIR591, MIR6068, MIR6070, MIR6075, MIR6077,
MIR6080, MIR6089, MIR609, MIR6090, MIR6124, MIR6126, MIR615, MIR616, MIR634, MIR638, MIR644A, MIR647, MIR648, MIR6503, MIR6505, MIR6508, MIR659, MIR661, MIR662, MIR668, MIR6718, MIR6720, MIR6735, MIR6737, MIR6740,
MIR6744, MIR6745, MIR6747, MIR6753, MIR6775, MIR6777, MIR6779, MIR6781, MIR6782, MIR6790, MIR6792, MIR6793, MIR6797, MIR6799, MIR6811, MIR6813, MIR6815, MIR6821, MIR6825, MIR6841, MIR6851, MIR6853, MIR6855, MIR6860, MIR6876,
MIR6882, MIR6888, MIR6892, MIR7-2, MIR7-3, MIR7-3HG, MIR7111, MIR7152, MIR7153, MIR7155, MIR7157, MIR759, MIR760, MIR762HG, MIR769, MIR7843, MIR7845, MIR7848, MIR7850, MIR7974, MIR7977, MIR8070, MIR8083, MIR8089, MIR877,
MIR887, MIR9-1HG, MIR9-3HG, MIR924HG, MIR93, MIR933, MIR942, MIR99AHG, MIRLET7A1, MIRLET7A2, MIRLET7D, MIRLET7F1, MIRLET7I, MIRLET7IHG, MIS12, MIS18A, MIS18BP1, MISFA, MISO1, MISP, MISP3, MITD1, MITF, MIX23, MKI67,
MKKS, MKLN1, MKLN1-AS, MKNK1, MKNK2, MKRN1, MKRN2, MKRN3, MKS1, MKX, MLC1, MLEC, MLF1, MLF1-DT, MLF2, MLH1, MLH3, MLKL, MLLT1, MLLT10, MLLT10P2, MLLT3, MLLT6, MLNR, MLPH,
MLST8, MLX, MLXIP, MLXIPL, MMAB, MMACHC, MMADHC, MMADHC-DT, MMD, MME, MMEL1, MMP10, MMP11, MMP14, MMP15, MMP16, MMP17, MMP19, MMP2, MMP24OS, MMP25, MMP28, MMP3, MMP7, MMRN1,
MMRN2, MMS19, MMS22L, MMUT, MN1, MNAT1, MND1, MNDA, MNMIP1, MNT, MNX1, MOAP1, MOB1A, MOB1B, MOB3A, MOB3B, MOB3C, MOB4, MOCOS, MOCS1, MOCS2, MOCS2-DT, MOCS3, MOGAT1, MOGS,
MOK, MON1A, MON1B, MON2, MORC2, MORC2-AS1, MORC3, MORC4, MORF4L1, MORF4L2, MORN1, MORN2, MORN3, MORN4, MORN5, MOSMO, MOSPD1, MOSPD2, MOSPD3, MOV10, MOV10L1, MOXD1, MPC1, MPC2, MPDU1,
MPDU1-AS1, MPDZ, MPEG1, MPG, MPHOSPH10, MPHOSPH10P1, MPHOSPH6, MPHOSPH8, MPHOSPH9, MPI, MPIG6B, MPLKIP, MPND, MPP1, MPP2, MPP3, MPP7, MPPE1, MPPED2, MPRIP, MPST, MPV17, MPV17L, MPV17L2, MPZ,
MPZL1, MPZL2, MPZL3, MR1, MRAP2, MRAS, MRC1, MRC2, MRE11, MREG, MRFAP1, MRFAP1L1, MRFAP1L2, MRGBP, MRGPRF, MRGPRG-AS1, MRGPRX2, MRI1, MRLN, MRM1, MRM2, MRM3, MRNIP, MRNIP-DT, MRO,
MROCKI, MROH1, MROH2B, MROH3P, MROH5, MROH6, MROH8, MRPL1, MRPL10, MRPL11, MRPL12, MRPL13, MRPL14, MRPL15, MRPL16, MRPL17, MRPL18, MRPL19, MRPL2, MRPL20, MRPL20-AS1, MRPL21, MRPL22, MRPL23, MRPL24,
MRPL27, MRPL28, MRPL3, MRPL30, MRPL32, MRPL33, MRPL34, MRPL35, MRPL36, MRPL37, MRPL38, MRPL39, MRPL4, MRPL40, MRPL41, MRPL42, MRPL43, MRPL44, MRPL45, MRPL46, MRPL47, MRPL48, MRPL49, MRPL50, MRPL51,
MRPL52, MRPL53, MRPL54, MRPL55, MRPL57, MRPL58, MRPL9, MRPS10, MRPS11, MRPS12, MRPS14, MRPS15, MRPS16, MRPS17, MRPS17P1, MRPS18A, MRPS18B, MRPS18C, MRPS2, MRPS21, MRPS22, MRPS23, MRPS24, MRPS25, MRPS26,
MRPS27, MRPS28, MRPS30, MRPS30-DT, MRPS31, MRPS31P5, MRPS33, MRPS34, MRPS35, MRPS36P5, MRPS5, MRPS6, MRPS7, MRPS9, MRPS9-AS1, MRRF, MRS2, MRTFA, MRTFB, MRTO4, MS4A15, MS4A6E, MSANTD1, MSANTD2, MSANTD2-AS1,
MSANTD3, MSANTD4, MSC, MSC-AS1, MSH2, MSH3, MSH4, MSH5, MSH5-SAPCD1, MSH6, MSI1, MSI2, MSL1, MSL2, MSL3, MSL3P1, MSLN, MSLNL, MSMO1, MSMP, MSN, MSRA, MSRB1, MSRB2, MSRB3,
MST1, MST1L, MST1R, MSTO1, MSX2, MT-ATP6, MT-ATP8, MT-CO1, MT-CO2, MT-CO3, MT-CYB, MT-ND1, MT-ND2, MT-ND3, MT-ND4, MT-ND4L, MT-ND5, MT-ND6, MT-RNR2, MT-TA, MT-TC, MT-TD, MT-TE, MT-TG, MT-TH,
MT-TI, MT-TK, MT-TL1, MT-TL2, MT-TM, MT-TN, MT-TP, MT-TQ, MT-TR, MT-TS1, MT-TS2, MT-TT, MT-TV, MT-TW, MT-TY, MT1A, MT1F, MT1M, MT1X, MT2A, MT3, MTA1, MTA2, MTA3, MTAP,
MTAPP2, MTARC1, MTARC2, MTATP6P15, MTATP6P26, MTBP, MTCH1, MTCH2, MTCL1, MTCL2, MTCO1P44, MTCO1P49, MTCO1P5, MTCO2P15, MTCO3P12, MTCP1, MTCYBP33, MTCYBP41, MTCYBP9, MTDH, MTDHP3, MTERF1, MTERF3, MTERF4, MTF1,
MTF2, MTFMT, MTFP1, MTFR1, MTFR1L, MTFR2, MTG1, MTG2, MTHFD1, MTHFD1L, MTHFD2, MTHFD2L, MTHFD2P7, MTHFR, MTHFS, MTHFSD, MTIF2, MTIF3, MTLN, MTM1, MTMR1, MTMR10, MTMR11, MTMR12, MTMR14,
MTMR2, MTMR3, MTMR4, MTMR7, MTMR9, MTMR9LP, MTMR9P1, MTNAP1, MTNAP1P1, MTND2P30, MTND4LP14, MTND4P26, MTND4P28, MTND5P11, MTND5P22, MTND5P30, MTND6P9, MTNR1A, MTO1, MTOR, MTPAP, MTPN, MTR, MTRES1, MTREX,
MTRF1, MTRF1L, MTRFR, MTRR, MTSS1, MTSS2, MTTP, MTURN, MTUS1, MTUS1-DT, MTUS2, MTX1, MTX1LP, MTX2, MUC1, MUC12, MUC12-AS1, MUC13, MUC15, MUC19, MUC4, MUC5B, MUC6, MUCL1, MUCL3,
MUL1, MUS81, MUTYH, MVB12A, MVB12B, MVD, MVK, MVP, MX1, MX2, MXD1, MXD3, MXD4, MXI1, MXRA7, MXRA8, MYADM, MYADML2, MYB, MYBBP1A, MYBL1, MYBL2, MYBPC1, MYC, MYCBP,
MYCBP2, MYCBP2-AS1, MYCBPAP, MYCL, MYCN, MYCNOS, MYD88, MYDGF, MYEF2, MYEOV, MYG1, MYH10, MYH11, MYH15, MYH16, MYH3, MYH7, MYH9, MYH9-DT, MYL11, MYL12-AS1, MYL12A, MYL12B, MYL2, MYL5,
MYL6, MYL6B, MYL6B-AS1, MYLIP, MYLK, MYLK3, MYMK, MYNN, MYO10, MYO15A, MYO15B, MYO16, MYO18A, MYO18B, MYO19, MYO1A, MYO1B, MYO1C, MYO1D, MYO1E, MYO1F, MYO1G, MYO1H, MYO3A, MYO3B,
MYO3B-AS1, MYO5A, MYO5B, MYO6, MYO7A, MYO9A, MYO9B, MYOCD, MYOCOS, MYOF, MYOM2, MYOM3, MYORG, MYOZ1, MYPN, MYPOP, MYRF, MYRF-AS1, MYRFL, MYRIP, MYSM1, MYT1L, MYZAP, MZF1, MZT1,
MZT2A, MZT2B, N4BP1, N4BP2, N4BP2L2, N4BP3, NAA10, NAA15, NAA16, NAA20, NAA25, NAA30, NAA35, NAA38, NAA40, NAA50, NAA50P2, NAA60, NAA80, NAAA, NAALADL1, NAALADL2, NAB1, NAB2, NABP1,
NABP2, NACA, NACA4P, NACAD, NACAP8, NACC1, NACC2, NADK, NADK2, NADK2-AS1, NADSYN1, NAE1, NAF1, NAGA, NAGK, NAGLU, NAGPA, NAGPA-AS1, NAIF1, NAIPP3, NALCN, NALF1, NALT1, NAMPT, NAMPT-AS1,
NANOGNB, NANOGP8, NANOS1, NANOS2, NANOS3, NANP, NANS, NAP1L1, NAP1L4, NAP1L5P1, NAPA, NAPB, NAPEPLD, NAPG, NAPGP1, NAPRT, NARF, NARF-AS2, NARS1, NARS2, NASP, NAT1, NAT10, NAT16, NAT9,
NATD1, NAV1, NAV2, NAV2-AS3, NAV2-AS5, NAV3, NAXD, NAXD-AS1, NAXE, NAXEP1, NBAS, NBDY, NBEA, NBEAL1, NBEAL2, NBN, NBPF1, NBPF10, NBPF11, NBPF12, NBPF14, NBPF15, NBPF19, NBPF25P, NBPF3,
NBPF9, NBR1, NBR2, NCALD, NCAM1, NCAM1-AS2, NCAM2, NCAPD2, NCAPD3, NCAPG, NCAPG2, NCAPH, NCAPH2, NCBP1, NCBP2, NCBP2AS2, NCBP2L, NCBP3, NCDN, NCEH1, NCF2, NCF4, NCF4-AS1, NCK1, NCK1-DT,
NCK2, NCKAP1, NCKAP1L, NCKAP5, NCKAP5-AS2, NCKAP5L, NCKIPSD, NCLN, NCMAP, NCOA1, NCOA2, NCOA3, NCOA4, NCOA5, NCOA6, NCOA7, NCOR1, NCOR2, NCR2, NCR3LG1, NCS1, NCSTN, NDC1, NDC80, NDE1,
NDEL1, NDFIP1, NDFIP2, NDFIP2-AS1, NDN, NDOR1, NDP-AS1, NDRG1, NDRG2, NDRG3, NDRG4, NDST1, NDST2, NDST3, NDST4, NDUFA1, NDUFA10, NDUFA11, NDUFA12, NDUFA13, NDUFA2, NDUFA3, NDUFA5, NDUFA5P7, NDUFA6,
NDUFA6-DT, NDUFA7, NDUFA8, NDUFA9, NDUFAB1, NDUFAF1, NDUFAF2, NDUFAF2P1, NDUFAF3, NDUFAF4, NDUFAF5, NDUFAF6, NDUFAF7, NDUFAF8, NDUFB1, NDUFB10, NDUFB11, NDUFB2, NDUFB2-AS1, NDUFB3, NDUFB4, NDUFB5, NDUFB6, NDUFB7, NDUFB8,
NDUFB9, NDUFC1, NDUFC2, NDUFC2-KCTD14, NDUFS1, NDUFS2, NDUFS3, NDUFS4, NDUFS5, NDUFS6, NDUFS7, NDUFS8, NDUFV1, NDUFV1-DT, NDUFV2, NDUFV2-AS1, NDUFV3, NEAT1, NEBL, NECAB2, NECAB3, NECAP1, NECAP2, NECTIN1, NECTIN2,
NECTIN2P1, NECTIN3, NEDD1, NEDD4, NEDD4L, NEDD8, NEDD8-MDP1, NEDD9, NEFL, NEFM, NEGR1, NEIL1, NEIL2, NEIL3, NEK1, NEK11, NEK2, NEK2-DT, NEK3, NEK4, NEK4P2, NEK5, NEK6, NEK7, NEK8,
NEK9, NELFA, NELFB, NELFCD, NELFE, NELL1, NELL2, NEMF, NEMP1, NEMP2, NEMP2-DT, NENF, NENFP1, NENFP3, NEO1, NEPRO-AS1, NES, NET1, NETO2, NEU1, NEU3, NEURL1, NEURL1B, NEURL2, NEURL3,
NEURL4, NEUROD2, NEUROD4, NEUROG1, NEUROG2, NEXN, NF1, NF2, NFAM1, NFASC, NFAT5, NFATC1, NFATC2, NFATC2IP, NFATC3, NFATC4, NFE2, NFE2L1, NFE2L1-DT, NFE2L2, NFE2L3, NFE4, NFIA, NFIA-AS1, NFIA-AS2,
NFIB, NFIB-AS1, NFIC, NFIL3, NFIX, NFKB1, NFKB2, NFKBIA, NFKBIB, NFKBID, NFKBIE, NFKBIL1, NFKBIZ, NFRKB, NFS1, NFU1, NFX1, NFXL1, NFYA, NFYB, NFYC, NGDN, NGEF, NGF, NGFR,
NGLY1, NGRN, NHEJ1, NHERF1, NHERF2, NHLH2, NHLRC1, NHLRC2, NHLRC3, NHLRC4, NHP2, NHS, NHSL1, NHSL2, NHSL3, NIBAN1, NIBAN2, NIBAN3, NICN1, NICOL1, NID1, NID2, NIF3L1, NIFK, NIFK-AS1,
NIFKP1, NIFKP2, NIM1K, NIN, NINJ1, NINJ2, NINJ2-AS1, NINL, NIP7, NIPA1, NIPA2, NIPAL1, NIPAL2, NIPAL3, NIPBL, NIPSNAP1, NIPSNAP2, NIPSNAP3A, NIPSNAP3B, NISCH, NIT1, NIT2, NKAIN1, NKAIN2, NKAIN3,
NKAIN4, NKAP, NKAPD1, NKAPL, NKAPP1, NKD1, NKD2, NKILA, NKIRAS1, NKIRAS2, NKPD1, NKRF, NKTR, NKX1-1, NKX2-1, NKX2-6, NKX3-1, NKX3-2, NKX6-3, NLE1, NLGN1, NLGN2, NLGN4X, NLK, NLN,
NLRC3, NLRC4, NLRC5, NLRP1, NLRP12, NLRP14, NLRP3, NLRX1, NMBR, NMD3, NME1, NME1-NME2, NME2, NME3, NME4, NME6, NME7, NME9, NMI, NMNAT1, NMNAT3, NMRAL1, NMRK1, NMT1, NMT2,
NMU, NMUR1, NNMT, NNT, NOA1, NOAZFP, NOB1, NOC2L, NOC3L, NOC4L, NOCT, NOD1, NOD2, NOG, NOL10, NOL11, NOL12, NOL3, NOL4, NOL4L, NOL6, NOL7, NOL8, NOL9, NOLC1,
NOM1, NOMO1, NOMO2, NOMO3, NONO, NOP10, NOP14, NOP16, NOP2, NOP35P1, NOP53, NOP53-AS1, NOP56, NOP58, NOP9, NOPCHAP1, NORAD, NOS1, NOS1AP, NOS2P4, NOS3, NOSIP, NOSTRIN, NOTCH1, NOTCH2,
NOTCH2NLA, NOTCH2P1, NOTCH4, NOTUM, NOVA1, NOVA1-DT, NOX4, NOX5, NOXA1, NOXO1, NPAS1, NPAS2, NPAS3, NPAS4, NPAT, NPB, NPC1, NPC1L1, NPC2, NPDC1, NPEPPS, NPEPPSP1, NPFF, NPFFR1, NPHP1,
NPHP3, NPHP3-ACAD11, NPHP3-AS1, NPHP4, NPHS1, NPIPB2, NPIPB8, NPL, NPLOC4, NPM1, NPM1P23, NPM2, NPM3, NPNT, NPPA, NPPA-AS1, NPPB, NPPC, NPR1, NPR3, NPRL2, NPRL3, NPSR1-AS1, NPTN, NPTN-IT1,
NPTX1, NPTX2, NPTXR, NPW, NPY, NPY1R, NPY2R, NQO1, NQO1-AS1, NQO1-DT, NQO2, NQO2-AS1, NR0B1, NR0B2, NR1D1, NR1D2, NR1H2, NR1H3, NR1H4, NR1I2, NR2C1, NR2C2, NR2C2AP, NR2E1, NR2E3,
NR2F1, NR2F1-AS1, NR2F2, NR2F2-AS1, NR2F6, NR3C1, NR3C2, NR4A1, NR4A1AS, NR4A2, NR4A3, NR5A2, NR6A1, NRAD1, NRARP, NRAS, NRAV, NRBF2, NRBP1, NRBP2, NRCAM, NRDC, NRDE2, NREP, NREP-AS1,
NRF1, NRG1, NRG2, NRG3, NRG4, NRIP1, NRIP3, NRIP3-DT, NRL, NRM, NRN1, NRN1L, NRP1, NRP2, NRROS, NRSN1, NRSN2, NRSN2-AS1, NRTN, NRXN1, NRXN2, NRXN3, NSA2, NSD1, NSD2,
NSD3, NSDHL, NSFL1C, NSG1, NSG2, NSL1, NSMAF, NSMCE1, NSMCE1-DT, NSMCE2, NSMCE3, NSMCE4A, NSMF, NSRP1, NSUN2, NSUN3, NSUN4, NSUN5, NSUN6, NSUN7, NT5C, NT5C1A, NT5C2, NT5C3A, NT5C3B,
NT5DC1, NT5DC2, NT5DC3, NT5DC4, NT5E, NT5M, NTAN1, NTAQ1, NTF3, NTF4, NTHL1, NTM, NTMT1, NTMT2, NTN1, NTN3, NTN4, NTNG1, NTNG2, NTPCR, NTRAS, NTRK1, NTRK2, NTRK3, NTRK3-AS1,
NTS, NTSR1, NUAK1, NUAK2, NUB1, NUBP1, NUBP2, NUBPL, NUCB1, NUCB2, NUCKS1, NUCLEOLIN, NUDC, NUDCD1, NUDCD2, NUDCD3, NUDT1, NUDT10, NUDT12, NUDT13, NUDT14, NUDT15, NUDT16, NUDT16-DT, NUDT16L1,
NUDT16L2P, NUDT17, NUDT18, NUDT19, NUDT2, NUDT21, NUDT22, NUDT3, NUDT4, NUDT5, NUDT6, NUDT7, NUDT8, NUDT9, NUF2, NUFIP1, NUFIP2, NUGGC, NUMA1, NUMA1-AS1, NUMBL, NUP107, NUP133, NUP153, NUP155,
NUP160, NUP188, NUP205, NUP210, NUP210P1, NUP214, NUP35, NUP37, NUP42, NUP43, NUP50, NUP50-DT, NUP54, NUP58, NUP62, NUP62CL, NUP85, NUP88, NUP93, NUP93-DT, NUP98, NUPR1, NUS1, NUSAP1, NUTF2,
NUTM1, NUTM2A-AS1, NUTM2B-AS1, NVL, NWD1, NXF1, NXN, NXNL2, NXPE3, NXPH1, NXPH3, NXPH4, NXT1, NXT2, NYAP1, NYAP2, NYNRIN, OAF, OARD1, OAS1, OAS3, OASL, OASL2P, OAT, OAZ1,
OAZ2, OAZ3, OBSCN, OBSCN-AS1, OBSL1, OC90, OCEL1, OCIAD1, OCIAD2, OCLN, OCRL, ODAD1, ODAD2, ODAD3, ODAD4, ODAPH, ODC1, ODF2, ODF2L, ODF4, ODR4, OFD1, OGA, OGDH, OGDHL,
OGFOD1, OGFOD2, OGFOD3, OGFR, OGFR-AS1, OGFRL1, OGG1, OGN, OGT, OIP5, OIP5-AS1, OLA1, OLAH, OLFM1, OLFM2, OLFM3, OLFML2A, OLFML2B, OLFML3, OLIG1, OLIG2, OLMALINC, OLR1, OMA1, ONECUT1,
ONECUT2, OOSP1P1, OPA1, OPA3, OPALIN, OPCML, OPHN1, OPLAH, OPN3, OPN5, OPRK1, OPRL1, OPRM1, OPTN, OR10AA1P, OR10AF1P, OR10J6P, OR10U1P, OR12D3, OR13J1, OR1AB1P, OR1F2P, OR1H1P, OR1I1, OR1K1,
OR1X1P, OR1X5P, OR2AE1, OR2B11, OR2R1P, OR2W4P, OR4B1, OR51I2, OR51Q1, OR52B3P, OR52B5P, OR52E6, OR52H1, OR52H2P, OR56A3, OR56B4, OR5H6, OR6K1P, OR6P1, OR7E14P, OR7E47P, OR8T1P, ORAI1, ORAI2, ORAI3,
ORC1, ORC2, ORC3, ORC4, ORC5, ORC6, ORMDL1, ORMDL2, ORMDL3, OS9, OSBP, OSBP2, OSBPL10, OSBPL11, OSBPL1A, OSBPL3, OSBPL5, OSBPL6, OSBPL7, OSBPL8, OSBPL9, OSBPL9P1, OSCAR, OSCP1, OSER1,
OSER1-DT, OSGEP, OSGEPL1, OSGEPL1-AS1, OSGIN1, OSGIN2, OSM, OSMR, OSR1, OSR2, OST4, OSTC, OSTCP1, OSTF1, OSTM1, OTOA, OTOF, OTOG, OTOP1P1, OTOP2, OTOR, OTOS, OTUB1, OTUD1, OTUD3,
OTUD4, OTUD5, OTUD6B, OTUD6B-AS1, OTUD7A, OTUD7B, OTULIN, OTULIN-DT, OTULINL, OTX1, OVCA2, OVCH1, OVGP1, OVOL1, OVOS2P, OXA1L, OXA1L-DT, OXCT1, OXER1, OXLD1, OXNAD1, OXR1, OXSM, OXSR1, OXTR,
P2RX1, P2RX3, P2RX4, P2RX5, P2RX5-TAX1BP3, P2RX6, P2RX7, P2RY1, P2RY10, P2RY13, P2RY14, P2RY2, P2RY4, P2RY6, P2RY8, P3H1, P3H2, P3H2-AS1, P3H3, P3H4, P4HA1, P4HA2, P4HA2-AS1, P4HA3, P4HB,
P4HTM, PA2G4, PAAF1, PABIR1, PABIR2, PABIR3, PABPC1, PABPC1L, PABPC4, PABPN1, PACC1, PACRG, PACRG-AS1, PACRGL, PACS1, PACS2, PACSIN1, PACSIN2, PACSIN3, PADI1, PADI2, PADI4, PAF1, PAFAH1B1, PAFAH1B2,
PAFAH1B3, PAFAH2, PAG1, PAGE4, PAGR1, PAH, PAICS, PAIP1, PAIP1P1, PAIP2, PAIP2B, PAK1, PAK1IP1, PAK2, PAK4, PAK5, PALB2, PALD1, PALLD, PALM, PALM2, PALM2AKAP2, PALM3, PALMD, PALS1,
PALS2, PAM, PAM16, PAMR1, PAN2, PAN3, PANK1, PANK1-AS1, PANK2, PANK3, PANK4, PANO1, PANX1, PANX2, PAOX, PAPLN, PAPOLA, PAPOLG, PAPPA, PAPSS1, PAPSS2, PAQR3, PAQR4, PAQR5, PAQR5-DT,
PAQR6, PAQR7, PAQR8, PAQR9, PAQR9-AS1, PARAIL, PARD3, PARD3B, PARD6A, PARD6B, PARD6G, PARG, PARGP1, PARK7, PARL, PARM1, PARM1-AS1, PARN, PARP1, PARP10, PARP11, PARP11-AS1, PARP12, PARP14, PARP15,
PARP16, PARP2, PARP3, PARP4, PARP6, PARP8, PARP9, PARPBP, PARS2, PARVA, PARVB, PARVG, PASK, PATJ, PATL1, PATL1-DT, PATL2, PATZ1, PAWR, PAWRP1, PAX1, PAX2, PAX3, PAX5, PAX6,
PAX7, PAX8, PAX8-AS1, PAX9, PAXBP1, PAXBP1-AS1, PAXIP1, PAXIP1-DT, PBDC1, PBK, PBLD, PBRM1, PBX1, PBX1-AS1, PBX2, PBX3, PBX4, PBXIP1, PC, PCAT19, PCAT7, PCBD1, PCBD2, PCBP1, PCBP1-AS1,
PCBP2, PCBP2-OT1, PCBP3, PCBP4, PCCA, PCCB, PCDH1, PCDH10, PCDH12, PCDH15, PCDH17, PCDH18, PCDH19, PCDH7, PCDH8, PCDH9, PCDHA1, PCDHA10, PCDHA12, PCDHA13, PCDHA14, PCDHA2, PCDHA3, PCDHA4, PCDHA5,
PCDHA6, PCDHA7, PCDHA8, PCDHAC1, PCDHB10, PCDHB11, PCDHB12, PCDHB13, PCDHB14, PCDHB15, PCDHB16, PCDHB17P, PCDHB18P, PCDHB2, PCDHB3, PCDHB4, PCDHB5, PCDHB6, PCDHB7, PCDHB8, PCDHB9, PCDHGA1, PCDHGA10, PCDHGA11, PCDHGA12,
PCDHGA2, PCDHGA3, PCDHGA4, PCDHGA5, PCDHGA6, PCDHGA7, PCDHGA8, PCDHGA9, PCDHGB1, PCDHGB2, PCDHGB3, PCDHGB4, PCDHGB5, PCDHGB6, PCDHGB7, PCDHGB9P, PCDHGC3, PCDHGC4, PCED1A, PCED1B, PCED1B-AS1, PCF11, PCGEM1, PCGF1, PCGF2,
PCGF3, PCGF3-AS1, PCGF5, PCGF6, PCID2, PCIF1, PCK1, PCK2, PCLAF, PCM1, PCMT1, PCMTD1, PCMTD2, PCNA, PCNP, PCNPP2, PCNT, PCNX1, PCNX2, PCNX3, PCNX4, PCNX4-DT, PCOLCE, PCOLCE-AS1, PCOLCE2,
PCOTH, PCP4, PCP4L1, PCSK1, PCSK1N, PCSK2, PCSK4, PCSK5, PCSK6, PCSK6-AS1, PCSK7, PCSK9, PCTP, PCYOX1, PCYOX1L, PCYT1A, PCYT1B, PCYT2, PDAP1, PDCD1, PDCD10, PDCD11, PDCD1LG2, PDCD2, PDCD2L,
PDCD4, PDCD5, PDCD6, PDCD6IP, PDCD6IPP2, PDCD7, PDCL, PDCL3, PDE11A, PDE1A, PDE1C, PDE2A, PDE2A-AS1, PDE3A, PDE3B, PDE4A, PDE4B, PDE4B-AS1, PDE4C, PDE4D, PDE4D-AS1, PDE4DIP, PDE4DIPP6, PDE5A, PDE6B,
PDE6D, PDE7A, PDE7B, PDE7B-AS1, PDE8A, PDE8B, PDE9A, PDF, PDGFA, PDGFA-DT, PDGFB, PDGFC, PDGFD, PDGFRA, PDGFRB, PDGFRL, PDHA1, PDHA1P1, PDHB, PDHX, PDIA3, PDIA4, PDIA5, PDIA6, PDIK1L,
PDK1, PDK2, PDK3, PDK4, PDLIM1, PDLIM1P4, PDLIM2, PDLIM3, PDLIM4, PDLIM5, PDLIM7, PDP1, PDP2, PDPK1, PDPK2P, PDPR, PDPR2P, PDRG1, PDS5A, PDS5B, PDSS1, PDSS2, PDXDC1, PDXDC2P, PDXDC2P-NPIPB14P,
PDXK, PDXP, PDXP-DT, PDYN-AS1, PDZD11, PDZD2, PDZD4, PDZD7, PDZD8, PDZD9, PDZK1, PDZK1IP1, PDZPH1P, PDZRN3, PEA15, PEAK1, PEAK3, PEAR1, PEBP4, PECAM1, PECR, PEDS1, PEDS1-UBE2V1, PEF1, PEG10,
PEG13, PELATON, PELI1, PELI2, PELI3, PELO, PELO-AS1, PELP1, PELP1-DT, PEMT, PENK, PEPD, PER1, PER2, PER3, PERP, PES1, PET100, PET117, PEX1, PEX10, PEX11A, PEX11B, PEX11G, PEX12,
PEX13, PEX14, PEX16, PEX19, PEX2, PEX26, PEX3, PEX39, PEX5, PEX5L, PEX6, PEX7, PF4V1, PFAS, PFDN1, PFDN2, PFDN4, PFDN5, PFDN6, PFKFB2, PFKFB3, PFKFB3-AS1, PFKFB4, PFKL, PFKM,
PFKP, PFKP-DT, PFN1, PFN2, PFN4, PGA3, PGAM1, PGAM1P13, PGAM1P5, PGAM5, PGAP1, PGAP2, PGAP3, PGAP4, PGAP6, PGBD1, PGBD2, PGBD4, PGBD5, PGC, PGCKA1, PGD, PGF, PGGHG, PGGT1B,
PGK1, PGK1P2, PGLS, PGLS-DT, PGLYRP1, PGLYRP2, PGLYRP4, PGM1, PGM2, PGM2L1, PGM3, PGM5, PGM5P2, PGM5P3-AS1, PGP, PGPEP1, PGPEP1L, PGRMC1, PGRMC2, PGS1, PHACTR1, PHACTR2, PHACTR4, PHAF1, PHAX,
PHB1, PHB2, PHC1, PHC2, PHC3, PHETA2, PHEX, PHF1, PHF10, PHF11, PHF12, PHF13, PHF14, PHF19, PHF2, PHF20, PHF20L1, PHF21A, PHF21B, PHF23, PHF24, PHF3, PHF5A, PHF6, PHF7,
PHF8, PHGDH, PHGR1, PHIP, PHKA1, PHKA2, PHKB, PHKG1, PHKG2, PHLDA1, PHLDA1-AS1, PHLDA2, PHLDA3, PHLDB1, PHLDB2, PHLDB3, PHLPP1, PHLPP2, PHOSPHO1, PHOSPHO2, PHOX2A, PHPT1, PHRF1, PHTF1, PHTF2,
PHYH, PHYHD1, PHYHIP, PHYHIPL, PHYKPL, PI16, PI3, PI4K2A, PI4K2B, PI4KA, PI4KB, PIANP, PIAS1, PIAS2, PIAS3, PIAS4, PIBF1, PICALM, PICART1, PICK1, PICSAR, PIDD1, PIERCE1, PIERCE2, PIEZO1,
PIEZO2, PIF1, PIGA, PIGB, PIGBOS1, PIGC, PIGF, PIGG, PIGH, PIGK, PIGL, PIGM, PIGN, PIGO, PIGO-AS1, PIGP, PIGQ, PIGR, PIGS, PIGT, PIGU, PIGV, PIGW, PIGX, PIGZ,
PIH1D1, PIH1D2, PIK3AP1, PIK3C2A, PIK3C2B, PIK3C2G, PIK3C3, PIK3CA, PIK3CA-DT, PIK3CB, PIK3CD, PIK3CD-AS1, PIK3CD-AS2, PIK3CG, PIK3IP1, PIK3R1, PIK3R2, PIK3R3, PIK3R4, PIK3R5, PIK3R5-DT, PIK3R6, PIKFYVE, PILRA, PILRB,
PIM1, PIM2, PIM3, PIMREG, PIN1, PIN1-DT, PIN4, PINK1, PINK1-AS, PINX1, PIP4K2A, PIP4K2B, PIP4K2C, PIP4P1, PIP4P2, PIP5K1A, PIP5K1B, PIP5K1C, PIP5KL1, PIPOX, PIPSL, PIR, PIRAT1, PIRT, PISD,
PITHD1, PITPNA, PITPNA-AS1, PITPNB, PITPNC1, PITPNM1, PITPNM2, PITPNM2-AS1, PITPNM3, PITRM1, PITX1, PITX1-AS1, PITX2, PITX3, PIWIL1, PIWIL2, PIWIL4, PJA1, PJA2, PJVK, PKD1, PKD1-AS1, PKD1L1, PKD1L1-AS1, PKD1L2,
PKD1P6, PKD2, PKD2L2, PKDCC, PKHD1, PKHD1L1, PKIB, PKIG, PKM, PKMP3, PKMYT1, PKN1, PKN2, PKN2-AS1, PKN3, PKNOX1, PKNOX2, PKNOX2-DT, PKP1, PKP2, PKP3, PKP4, PKP4-AS1, PLA2G12A, PLA2G15,
PLA2G2E, PLA2G4A, PLA2G4C, PLA2G4D, PLA2G4E-AS1, PLA2G4F, PLA2G6, PLA2G7, PLA2R1, PLAA, PLAAT1, PLAAT3, PLAAT5, PLAC1, PLAC8, PLAC9, PLAC9P1, PLAG1, PLAGL1, PLAGL2, PLAT, PLAU, PLAUR, PLB1, PLBD1,
PLBD1-AS1, PLBD2, PLCB2, PLCB3, PLCB4, PLCD1, PLCD3, PLCE1, PLCE1-AS2, PLCG1, PLCH1, PLCH2, PLCL1, PLCL2, PLCXD1, PLCXD2, PLCXD3, PLCZ1, PLD1, PLD2, PLD3, PLD5, PLD6, PLEC, PLEK,
PLEKHA1, PLEKHA2, PLEKHA3, PLEKHA4, PLEKHA5, PLEKHA6, PLEKHA7, PLEKHA8, PLEKHA8P1, PLEKHB1, PLEKHB2, PLEKHF1, PLEKHF2, PLEKHG1, PLEKHG2, PLEKHG3, PLEKHG4, PLEKHG5, PLEKHG6, PLEKHG7, PLEKHH1, PLEKHH2, PLEKHH3, PLEKHJ1, PLEKHM1,
PLEKHM1P1, PLEKHM2, PLEKHM3, PLEKHO1, PLEKHO2, PLGRKT, PLIN2, PLIN3, PLIN4, PLIN5, PLK1, PLK2, PLK3, PLK4, PLLP, PLOD1, PLOD2, PLOD3, PLP1, PLP2, PLPBP, PLPP1, PLPP2, PLPP3, PLPP5,
PLPP6, PLPPR1, PLPPR2, PLPPR4, PLPPR5, PLRG1, PLS1, PLS3, PLS3-AS1, PLSCR1, PLSCR2, PLSCR3, PLSCR4, PLTP, PLXDC1, PLXDC2, PLXNA1, PLXNA2, PLXNA3, PLXNA4, PLXNB1, PLXNB2, PLXNB3, PLXNC1, PLXND1,
PM20D2, PMAIP1, PMEL, PMEPA1, PMF1, PMF1-BGLAP, PMFBP1, PMM1, PMP22, PMPCA, PMPCB, PMS1, PMS2, PMS2CL, PMS2P3, PMS2P4, PMS2P7, PMVK, PNCK, PNISR, PNKD, PNKP, PNLIPRP1, PNMA1, PNMA2,
PNMT, PNN, PNN-AS1, PNO1, PNOC, PNP, PNPLA1, PNPLA2, PNPLA3, PNPLA4, PNPLA6, PNPLA7, PNPLA8, PNPO, PNPT1, PNRC1, PNRC1-DT, PNRC2, POC1A, POC1B-GALNT4, POC5, PODNL1, PODXL, PODXL2, POF1B,
POFUT1, POFUT2, POFUT3, POFUT4, POGK, POGLUT1, POGLUT2, POGLUT3, POGZ, POLA1, POLA2, POLB, POLD1, POLD2, POLD3, POLD4, POLDIP2, POLDIP3, POLE, POLE2, POLE3, POLE4, POLG, POLG-DT, POLG2,
POLH, POLI, POLK, POLL, POLM, POLN, POLQ, POLR1A, POLR1B, POLR1C, POLR1E, POLR1F, POLR1G, POLR1H, POLR1HASP, POLR2B, POLR2C, POLR2D, POLR2DP2, POLR2E, POLR2F, POLR2F-AS1, POLR2G, POLR2H, POLR2I,
POLR2J, POLR2J2, POLR2J2-UPK3BL1, POLR2J3-UPK3BL2, POLR2J4, POLR2K, POLR2L, POLR2M, POLR3A, POLR3B, POLR3C, POLR3D, POLR3E, POLR3F, POLR3G, POLR3GL, POLR3H, POLR3K, POLRMT, POLRMTP1, POM121, POM121C, POM121L12, POM121L2, POMGNT1,
POMGNT2, POMK, POMP, POMT2, POMZP3, PON1, PON2, PON3, POP1, POP4, POP5, POP7, POPDC1, POPDC1-AS1, POPDC3, POR, PORCN, PORCN-DT, POT1, POTEA, POU2AF1, POU2AF3, POU2F1, POU2F2, POU2F3,
POU3F1, POU3F2, POU4F1, POU5F1B, POU5F1P4, POU5F2, POU6F1, POU6F2, PPA1, PPA2, PPAN, PPAN-P2RY11, PPARA, PPARD, PPARG, PPARGC1A, PPARGC1B, PPAT, PPBPP1, PPBPP2, PPCDC, PPCS, PPDPF, PPDPFL, PPEF1,
PPEF1-AS1, PPFIA1, PPFIA2-AS1, PPFIA3, PPFIA4, PPFIBP1, PPFIBP2, PPHLN1, PPIA, PPIAP27, PPIAP32, PPIAP41, PPIAP63, PPIAP68, PPIB, PPIC, PPID, PPIE, PPIEL, PPIF, PPIG, PPIH, PPIL1, PPIL2, PPIL3,
PPIL4, PPIL6, PPIP5K2, PPL, PPM1A, PPM1B, PPM1D, PPM1E, PPM1F, PPM1G, PPM1H, PPM1J, PPM1K, PPM1K-DT, PPM1L, PPM1M, PPM1N, PPME1, PPOX, PPP1CA, PPP1CB, PPP1CC, PPP1R10, PPP1R11, PPP1R12A,
PPP1R12A-AS1, PPP1R12B, PPP1R12C, PPP1R13B, PPP1R13B-DT, PPP1R13L, PPP1R14A, PPP1R14B, PPP1R14B-AS1, PPP1R14D, PPP1R15A, PPP1R15B, PPP1R16A, PPP1R16B, PPP1R17, PPP1R18, PPP1R1A, PPP1R1B, PPP1R1C, PPP1R2, PPP1R21, PPP1R26, PPP1R26-AS1, PPP1R26P1, PPP1R35,
PPP1R35-AS1, PPP1R37, PPP1R3B, PPP1R3C, PPP1R3D, PPP1R3E, PPP1R3F, PPP1R42, PPP1R7, PPP1R8, PPP1R9A, PPP1R9A-AS1, PPP1R9B, PPP2CA, PPP2CB, PPP2R1A, PPP2R1B, PPP2R2A, PPP2R2B, PPP2R2C, PPP2R2D, PPP2R3A, PPP2R3B, PPP2R3C, PPP2R5A,
PPP2R5B, PPP2R5C, PPP2R5D, PPP2R5E, PPP3CA, PPP3CA-DT, PPP3CB, PPP3CB-AS1, PPP3CC, PPP3R1, PPP4C, PPP4R1, PPP4R2, PPP4R2P4, PPP4R3A, PPP4R3B, PPP4R3B-DT, PPP4R4, PPP5C, PPP5D1P, PPP6C, PPP6R1, PPP6R2, PPP6R3, PPRC1,
PPT1, PPT2, PPT2-EGFL8, PPTC7, PPWD1, PQBP1, PRADC1, PRADX, PRAF2, PRAG1, PRAM1, PRAME, PRAME-AS, PRANCR, PRC1, PRCC, PRCD, PRCP, PRDM1, PRDM10, PRDM10-DT, PRDM11, PRDM13, PRDM14, PRDM15,
PRDM16, PRDM2, PRDM4, PRDM5, PRDM6, PRDM6-AS1, PRDM8, PRDM9, PRDX1, PRDX2, PRDX3, PRDX4, PRDX5, PRDX6, PREB, PRECSIT, PRELID1, PRELID2, PRELID3A, PRELID3B, PRELID3BP4, PRELID3BP5, PRELP, PREP, PREP-AS1,
PREPL, PREX1, PREX2, PRG2, PRG4, PRH1, PRH1-PRR4, PRICKLE1, PRICKLE2, PRICKLE2-AS3, PRICKLE2-DT, PRICKLE3, PRIM1, PRIM2, PRIMA1, PRIMPOL, PRKAA1, PRKAA2, PRKAB1, PRKAB1-AS1, PRKAB2, PRKACA, PRKACB, PRKAG1, PRKAG2,
PRKAG2-AS2, PRKAG3, PRKAR1A, PRKAR1B, PRKAR2A, PRKAR2A-AS1, PRKAR2B, PRKCA, PRKCB, PRKCD, PRKCE, PRKCG, PRKCH, PRKCH-AS2, PRKCI, PRKCQ, PRKCQ-AS1, PRKCSH, PRKCZ, PRKCZ-DT, PRKD1, PRKD2, PRKD3, PRKD3-DT, PRKDC,
PRKG1-AS1, PRKG2, PRKG2-AS1, PRKN, PRKRA, PRKRIP1, PRKX, PRLHR, PRLR, PRMT1, PRMT2, PRMT2IP, PRMT3, PRMT5, PRMT5-DT, PRMT6, PRMT7, PRMT8, PRMT9, PRNP, PRNT, PRO1804, PROB1, PROC, PROCA1,
PROCR, PRODHLP, PROK2, PROM1, PROM2, PRORP, PRORSD1P, PROS1, PROSER1, PROSER2, PROSER2-AS1, PROSER3, PROX1, PROX1-AS1, PRP4K, PRPF18, PRPF19, PRPF3, PRPF31, PRPF38A, PRPF38AP2, PRPF38B, PRPF39, PRPF39-DT, PRPF4,
PRPF40A, PRPF40B, PRPF6, PRPF8, PRPH, PRPS1, PRPS2, PRPSAP1, PRPSAP2, PRR11, PRR12, PRR13, PRR14, PRR14L, PRR15, PRR16, PRR18, PRR19, PRR20G, PRR23B, PRR23C, PRR25, PRR29, PRR29-AS1, PRR3,
PRR4, PRR5, PRR5-ARHGAP8, PRR5L, PRR7, PRRC1, PRRC2A, PRRC2B, PRRC2C, PRRG1, PRRG2, PRRT1, PRRT1B, PRRT2, PRRT3, PRRT3-AS1, PRRT4, PRRX1, PRRX2-AS1, PRSS12, PRSS16, PRSS21, PRSS22, PRSS23, PRSS27,
PRSS3, PRSS30P, PRSS35, PRSS36, PRSS41, PRSS46P, PRSS48, PRSS51, PRSS56, PRSS57, PRTFDC1, PRTG, PRTN3, PRUNE1, PRUNE2, PRXL2A, PRXL2B, PRXL2C, PSAP, PSAPL1, PSAT1, PSCA, PSD, PSD2-AS1, PSD3,
PSD3-AS1, PSD4, PSEN1, PSEN2, PSENEN, PSG10P, PSG11, PSG2, PSG4, PSG5, PSG6, PSG7, PSG8, PSIP1, PSKH1, PSKH2, PSMA1, PSMA2, PSMA2P3, PSMA3, PSMA3-AS1, PSMA4, PSMA5, PSMA6, PSMA7,
PSMB1, PSMB10, PSMB2, PSMB3, PSMB4, PSMB5, PSMB6, PSMB7, PSMB8, PSMB9, PSMC1, PSMC1P2, PSMC2, PSMC2P1, PSMC3, PSMC3IP, PSMC4, PSMC5, PSMC6, PSMD1, PSMD10, PSMD11, PSMD12, PSMD13, PSMD14,
PSMD14-DT, PSMD2, PSMD3, PSMD4, PSMD5, PSMD6, PSMD7, PSMD7-DT, PSMD8, PSMD9, PSME1, PSME2, PSME2P2, PSME2P3, PSME3, PSME3IP1, PSME4, PSMF1, PSMG1, PSMG2, PSMG3, PSMG3-AS1, PSMG4, PSORS1C1, PSPC1,
PSPH, PSRC1, PSTK, PSTPIP1, PSTPIP2, PTAR1, PTBP1, PTBP2, PTBP3, PTCD1, PTCD2, PTCD3, PTCH1, PTCH2, PTCHD1, PTCHD4, PTCRA, PTCSC2, PTDSS1, PTDSS2, PTEN, PTENP1, PTENP1-AS, PTER, PTGER1,
PTGER2, PTGER3, PTGER4, PTGES, PTGES2, PTGES2-DT, PTGES3, PTGES3L, PTGES3L-AARSD1, PTGFR, PTGFRN, PTGIR, PTGIS, PTGR1, PTGR2, PTGR3, PTGS2, PTH1R, PTHLH, PTK2, PTK2B, PTK6, PTK7, PTMA, PTMAP5,
PTMS, PTN, PTOV1, PTOV1-AS1, PTP4A1, PTP4A1P3, PTP4A2, PTP4A3, PTPA, PTPDC1, PTPMT1, PTPN1, PTPN11, PTPN12, PTPN13, PTPN14, PTPN18, PTPN2, PTPN20, PTPN21, PTPN22, PTPN23, PTPN23-DT, PTPN3, PTPN4,
PTPN6, PTPN7, PTPN9, PTPRA, PTPRB, PTPRC, PTPRCAP, PTPRD, PTPRD-AS1, PTPRD-DT, PTPRE, PTPRF, PTPRG, PTPRG-AS1, PTPRH, PTPRJ, PTPRK, PTPRM, PTPRN, PTPRN2, PTPRO, PTPRS, PTPRU, PTPRZ1, PTRH1,
PTRH2, PTRHD1, PTS, PTTG1, PTTG1IP, PTX3, PUDP, PUF60, PUM1, PUM2, PUM3, PURA, PURB, PURG, PURPL, PUS1, PUS10, PUS3, PUS7, PUS7L, PUSL1, PVR, PVRIG, PVT1, PWP1,
PWWP2A, PWWP2B, PWWP3A, PXDC1, PXDN, PXDNL, PXK, PXMP2, PXMP4, PXN, PXN-AS1, PXT1, PXYLP1, PYCARD, PYCARD-AS1, PYCR1, PYCR2, PYCR3, PYGB, PYGL, PYGM, PYGO1, PYGO2, PYM1, PYROXD1,
PYROXD2, PYURF, PYY2, PZP, QARS1, QDPR, QKI, QNG1, QPCT, QPCTL, QRFP, QRFPR, QRICH1, QRSL1, QSER1, QSOX1, QSOX2, QTGAL, QTMAN, QTRT1, QTRT2, R3HCC1, R3HDM1, R3HDM2, R3HDM2-DT,
R3HDM4, R3HDML-AS1, RAB10, RAB11A, RAB11B, RAB11B-AS1, RAB11FIP1, RAB11FIP2, RAB11FIP3, RAB11FIP4, RAB11FIP5, RAB12, RAB13, RAB14, RAB17, RAB17-DT, RAB18, RAB19, RAB1A, RAB1B, RAB20, RAB21, RAB22A, RAB23, RAB24,
RAB26, RAB27A, RAB27B, RAB28, RAB29, RAB2A, RAB2B, RAB30, RAB30-DT, RAB31, RAB32, RAB33A, RAB33B, RAB33B-AS1, RAB34, RAB35, RAB35-AS1, RAB37, RAB39A, RAB39B, RAB3A, RAB3B, RAB3C, RAB3D, RAB3GAP1,
RAB3GAP2, RAB3IL1, RAB3IP, RAB3IP-DT, RAB40A, RAB40B, RAB40C, RAB4A-AS1, RAB4B, RAB5A, RAB5B, RAB5C, RAB5IF, RAB6A, RAB6B, RAB6C, RAB7A, RAB7B, RAB8A, RAB8B, RAB9A, RABAC1, RABEP1, RABEP2, RABEPK,
RABGAP1, RABGAP1L, RABGAP1L-DT, RABGEF1, RABGGTA, RABGGTB, RABIF, RABL2A, RABL2B, RABL3, RABL6, RAC1, RAC2, RAC3, RACGAP1, RACK1, RAD1, RAD17, RAD18, RAD21, RAD21-AS1, RAD21L1, RAD23A, RAD23B, RAD50,
RAD51, RAD51-AS1, RAD51AP1, RAD51B, RAD51C, RAD51D, RAD52, RAD54B, RAD54L, RAD9A, RAD9B, RADIL, RAE1, RAET1E, RAET1E-AS1, RAET1K, RAET1L, RAF1, RAG1, RAG2, RAI1, RAI14, RALA, RALB, RALBP1,
RALGAPA1, RALGAPA1P1, RALGAPA2, RALGAPB, RALGDS, RALGPS1, RALGPS2, RALY, RALYL, RAMAC, RAMP1, RAMP3, RAN, RANBP1, RANBP10, RANBP17, RANBP2, RANBP3, RANBP3-DT, RANBP3L, RANBP6, RANBP9, RANGAP1, RANGRF, RAP1A,
RAP1B, RAP1GAP, RAP1GAP2, RAP1GDS1, RAP2A, RAP2B, RAP2C, RAP2C-AS1, RAPGEF1, RAPGEF2, RAPGEF3, RAPGEF4, RAPGEF6, RAPGEFL1, RAPH1, RAPSN, RARA, RARB, RARG, RARRES1, RARS1, RARS2, RASA1, RASA3, RASAL1

Factor: SMC3 (structural maintenance of chromosomes 3)
